# sickle cell disease

Organism: Homo sapiens
Source: DISEASES (Jensen lab), knowledge channel; confidence from 1 to 5

A blood protein disease that is characterized by chronic hemolytic anemia and intermittent vaso-occlusive events that result in tissue ischemia leading to acute and chronic pain as well as organ damage that can affect any organ system, resulting from the replacement of one of the beta-globin subunits in hemoglobin with atypical hemoglobin molecules called hemoglobin S which can distort red blood cells into a sickle or crescent shape. Sickle cell disease subtypes should include a detailed genotypic description for the hemoglobin molecules (e.g., Hb S/S, Hb S/C, Hb S/β0-thalassemia).

Genes annotated directly (1):
- HBB (hemoglobin subunit beta): confidence 5, MedlinePlus

Identifier: DOID:0081445
Synonyms: HB SS DISEASE; sickle cell diseases; sickle cell disorder; sickle cell disorders
Parent terms: is a hemoglobinopathy; is a blood protein disease
